# PMC11034561__F3

Organism: Homo sapiens
Source: Harmonizome dataset PFOCR Pathway Figure Associations 2024
Set type: pathway
Association: protein-pathway associations extracted from figures in published literature
Measurement: association by literature curation

Progress in the Study of the Role and Mechanism of HTRA1 in Diseases Related to Vascular Abnormalities (Pathway Figure Optical Character Recognition, )

Genes (7):
DLL4 HTRA1 EGF HEY2 EGR1 HEY1 EGFR

Study: PMC11034561
Link: https://pfocr.wikipathways.org/figures/PMC11034561__F3.html
